GO term: protein kinase C signaling
Species: Danio rerio
Database: Gene Ontology annotations
Description: A series of reactions, mediated by the intracellular serine/threonine kinase protein kinase C, which occurs as a result of a single trigger reaction or compound.
Identifier: GO:0070528
Synonyms: PKC signal transduction; protein kinase C signal transduction
Parent terms: is a intracellular signal transduction
Aspect: biological process
Evidence codes: ISS sequence or structural similarity

Genes annotated directly (1):
- prkcbb (protein kinase C, beta b): involved in, ISS
